Organism: Mus musculus
Source: Enrichr library KOMP2 Mouse Phenotypes 2022
Set type: genes associated with a phenotype
Resource: https://www.mousephenotype.org/

Genes (50):
- Abi2 (abl interactor 2)
- Aire (autoimmune regulator)
- Ap1s2 (adaptor-related protein complex 1, sigma 2 subunit)
- Ccnb1ip1 (cyclin B1 interacting protein 1)
- Cdh11 (cadherin 11)
- Cdk4 (cyclin dependent kinase 4)
- Cln8 (CLN8 transmembrane ER and ERGIC protein)
- Col9a3 (collagen, type IX, alpha 3)
- Cyrib (CYFIP related Rac1 interactor B)
- Dnah2 (dynein, axonemal, heavy chain 2)
- Dtnbp1 (dystrobrevin binding protein 1)
- Dym (dymeclin)
- Ehd1 (EH-domain containing 1)
- Eif4enif1 (eukaryotic translation initiation factor 4E nuclear import factor 1)
- Evc2 (EvC ciliary complex subunit 2)
- Gja8 (gap junction protein, alpha 8)
- Gnl1 (guanine nucleotide binding protein-like 1)
- Hdgfl3 (HDGF like 3)
- Kif9 (kinesin family member 9)
- Krt76 (keratin 76)
- Lamb3 (laminin, beta 3)
- Lbr (lamin B receptor)
- Lpin2 (lipin 2)
- Lrrc56 (leucine rich repeat containing 56)
- Lyst (lysosomal trafficking regulator)
- Pcm1 (pericentriolar material 1)
- Mcidas (multiciliate differentiation and DNA synthesis associated cell cycle protein)
- Mei4 (meiotic double-stranded break formation protein 4)
- Mfsd1 (major facilitator superfamily domain containing 1)
- Myo6 (myosin VI)
- Pax6 (paired box 6)
- Pex3 (peroxisomal biogenesis factor 3)
- Phip (pleckstrin homology domain interacting protein)
- Polg2 (polymerase (DNA directed), gamma 2, accessory subunit)
- Sec23a (SEC23 homolog A, COPII coat complex component)
- Setd3 (SET domain containing 3)
- Sgk2 (serum/glucocorticoid regulated kinase 2)
- Sh3bp2 (SH3-domain binding protein 2)
- Slc20a2 (solute carrier family 20, member 2)
- Slc29a1 (solute carrier family 29 (nucleoside transporters), member 1)
- Slc30a8 (solute carrier family 30 (zinc transporter), member 8)
- Sox2 (SRY (sex determining region Y)-box 2)
- Syce2 (synaptonemal complex central element protein 2)
- Tbx4 (T-box 4)
- Ttc28 (tetratricopeptide repeat domain 28)
- Ubl7 (ubiquitin-like 7 (bone marrow stromal cell-derived))
- Ubtf (upstream binding transcription factor, RNA polymerase I)
- Uhrf2 (ubiquitin-like, containing PHD and RING finger domains 2)
- Wdr11 (WD repeat domain 11)
- Wdr62 (WD repeat domain 62)

Gene list: Developmental Dysplasia (MPATH:64)
